Organism: Gallus gallus
Source: Gene Ontology annotations
Aspect: biological process
Evidence codes: IEA electronic annotation; ISS sequence or structural similarity; TAS traceable author statement

Genes annotated directly (5):
- FOXO1 (forkhead box O1): involved in, IEA
- SOX9 (SRY-box 9): involved in, ISS; IEA
- ACACA (acetyl-CoA carboxylase alpha): involved in, TAS PMID:8870677
- A0A8V0YNK0: involved in, IEA
- CD36 (CD36 molecule): involved in, IEA

Further genes annotated to more specific terms (16):
FFAR2L7, GLDC, PDK4, A0A8V0XK43, A0A8V0XN90, LOC121107853, KCNK10, PID1, LOC112531231, EXFABP, LOC107049761, LOC112531260, DGAT2, ZC3H12A, GR42L6, LOC430746

GO term: response to fatty acid
Any process that results in a change in state or activity of a cell or an organism (in terms of movement, secretion, enzyme production, gene expression, etc.) as a result of a fatty acid stimulus.
Identifier: GO:0070542
Parent terms: is a response to lipid; is a response to oxygen-containing compound
Child terms with annotated genes: response to oleic acid (1); response to linoleic acid (2); cellular response to fatty acid (15); response to lipoic acid (1); response to arachidonate (1); response to ionomycin (1)
